Organism: Homo sapiens
Source: Alliance of Genome Resources disease annotations
Evidence codes: IAGP association of genotype and phenotype

Associated genes (1):
- OTULIN (OTU deubiquitinase with linear linkage specificity): implicated, IAGP

Disease: autosomal dominant autoinflammation, panniculitis, and dermatosis syndrome
An autoinflammation, panniculitis, and dermatosis syndrome characterized by the onset of autoinflammatory features in infancy, including fever, aseptic skin lesions, panniculitis, and poor wound healing that has material basis in heterozygous dominant-negative mutation in the OTULIN gene on chromosome 5p15.
Identifier: DOID:0061169
Parent terms: is a autosomal dominant disease; is a autoinflammation, panniculitis, and dermatosis syndrome
